Organism: Xenopus tropicalis
Source: Gene Ontology annotations
Aspect: biological process
Evidence codes: IBA biological aspect of ancestor

Genes annotated directly (1):
- slf1 (SMC5-SMC6 complex localization factor 1): involved in, IBA

GO term: protein localization to site of double-strand break
Any process in which a protein is transported to, or maintained at, a region of a chromosome at which a DNA double-strand break has occurred.
Identifier: GO:1990166
Synonyms: protein localisation to site of double-strand break; protein localization to double-strand break site; protein localization to site of DSB
Parent terms: is a protein localization to chromosome
